Pancreatic Endocrine Carcinoma
Homo sapiens, Enrichr library DisGeNET

Set type: genes associated with a disease
Resource: https://www.disgenet.org

Genes (14):
TTR REN POMC CEACAM7 MYCN CEACAM3 CEACAM5 TSC2 DAXX TP53 ATRX MEN1 VEGFA PSG2
